Organism: Mus musculus
Source: Gene Ontology annotations
Aspect: biological process
Evidence codes: IBA biological aspect of ancestor; IDA direct assay; IEA electronic annotation; IMP mutant phenotype; ISO sequence orthology; ISS sequence or structural similarity

Genes annotated directly (17):
- Abcc1 (ATP-binding cassette, sub-family C member 1): acts upstream of or within, IMP (part of response to angiotensin; occurs in aorta) PMID:17272743; IMP (occurs in aorta) PMID:26908299
- Cyba (cytochrome b-245, alpha polypeptide): involved in, IBA; ISO; IEA
- Cybb (cytochrome b-245, beta polypeptide): involved in, ISS; IBA; IEA; ISO
- Duox2 (dual oxidase 2): involved in, IBA; ISO
- Edn1 (endothelin 1): involved in, ISO; IEA
- Ncf1 (neutrophil cytosolic factor 1): acts upstream of or within, IMP (occurs in aorta) PMID:10725280; IMP (occurs in microglial cell) PMID:11156938 | involved in, IBA; IEA
- Ncf2 (neutrophil cytosolic factor 2): acts upstream of or within, IDA PMID:9490028 | involved in, IBA; IEA; ISO
- Ncf4 (neutrophil cytosolic factor 4): involved in, IBA; IEA; ISO
- Nox1 (NADPH oxidase 1): acts upstream of or within, IMP (occurs in fibroblast) PMID:18397177; IDA PMID:12473664 | involved in, IBA; ISO; IEA
- Nox3 (NADPH oxidase 3): acts upstream of or within, IDA PMID:15326186 | involved in, IBA
- Nox4 (NADPH oxidase 4): involved in, IDA PMID:10869423; IBA
- Prg3 (proteoglycan 3): involved in, IEA; ISO
- Rac1 (Rac family small GTPase 1): involved in, IEA; ISO
- Rac2 (Rac family small GTPase 2): involved in, IEA; ISO
- Sod1 (superoxide dismutase 1, soluble): acts upstream of or within, IDA PMID:15317809
- Sod2 (superoxide dismutase 2, mitochondrial): acts upstream of or within, IMP PMID:10212301; IMP PMID:15781740; IMP PMID:16677818
- Tafa4 (TAFA chemokine like family member 4): involved in, IDA PMID:25109685

Genes annotated directly: involved in, IBA (5):
- Duox1 (dual oxidase 1)
- Noxa1 (NADPH oxidase activator 1)
- Noxo1 (NADPH oxidase organizer 1)
- Sh3pxd2a (SH3 and PX domains 2A)
- Sh3pxd2b (SH3 and PX domains 2B)

GO term: superoxide anion generation
The enzymatic generation of superoxide, the superoxide anion O2- (superoxide free radical), or any compound containing this species, by a cell in response to environmental stress, thereby mediating the activation of various stress-inducible signaling pathways.
Identifier: GO:0042554
Synonyms: superoxide release
Parent terms: is a superoxide metabolic process
